CDP-alcohol phosphatidyltransferase activity
Homo sapiens, Harmonizome dataset GO Molecular Function Annotations 2023

Catalysis of the reaction: CDP + alcohol = CMP + phosphatidyl alcohol. (Gene Ontology, GO_0017169)

Link: http://amigo.geneontology.org/amigo/term/GO:0017169
Set type: molecular function
Association: gene-molecular function associations from curated gene annotations
Measurement: association by literature curation

Genes (7):
PGS1, SELENOI, CHPT1, CEPT1, PGF, CDS1, CDIPT
